# negative regulation of apoptotic signaling pathway

Organism: Drosophila melanogaster
Source: Gene Ontology annotations
Aspect: biological process
Evidence codes: IBA biological aspect of ancestor; IDA direct assay; IGI genetic interaction; IMP mutant phenotype

Any process that stops, prevents or reduces the frequency, rate or extent of apoptotic signaling pathway.

Genes annotated directly (11):
- BI-1 (Bax Inhibitor-1): involved in, IDA PMID:14659883; IBA
- CaMKII (Calcium/calmodulin-dependent protein kinase II): involved in, IDA PMID:20700104
- Egfr (Epidermal growth factor receptor): involved in, IGI with hid PMID:30379844; IGI with rpr PMID:9814703
- mir-ban (bantam): involved in, IMP PMID:24675716
- pnt (pointed): involved in, IGI with hid PMID:9814703
- POSH (Plenty of SH3s): acts upstream of, IMP PMID:20974134
- Pvf1 (PDGF- and VEGF-related factor 1): involved in, IMP PMID:24675716
- Raf (Raf oncogene): involved in, IGI with rpr PMID:9814703
- Ras85D (Ras oncogene at 85D): involved in, IGI with hid PMID:9814703; IGI with rpr PMID:9814703
- Tctp (Translationally controlled tumor protein): involved in, IBA
- Tie (Tie-like receptor tyrosine kinase): involved in, IMP PMID:24675716

Further genes annotated to more specific terms (11):
- CG10257 (uncharacterized protein)
- CG15547 (uncharacterized protein)
- CG17019 (uncharacterized protein)
- CG2076 (uncharacterized protein)
- Corp (Companion of reaper)
- Mics1 (Mitochondrial morphology and cristae structure 1)
- nmdyn-D6 (nmdyn-D6)
- Opa1 (Optic atrophy 1)
- Tango9 (Transport and Golgi organization 9)
- Ubc6 (Ubiquitin conjugating enzyme 6)
- uri (unconventional prefoldin RPB5 interactor)

Identifier: GO:2001234
Synonyms: negative regulation of apoptotic signalling pathway
Parent terms: is a negative regulation of signal transduction; is a negative regulation of apoptotic process; is a regulation of apoptotic signaling pathway
Regulates: negatively regulates apoptotic signaling pathway
Child terms with annotated genes: negative regulation of release of cytochrome c from mitochondria (2); negative regulation of mitochondrial outer membrane permeabilization involved in apoptotic signaling pathway (1); negative regulation of extrinsic apoptotic signaling pathway (2); negative regulation of intrinsic apoptotic signaling pathway (6)
